Organism: Homo sapiens
Source: miEAA, miRPathDB GO Biological process mature

microRNAs (26):
- hsa-miR-422a
- hsa-miR-519c-3p
- hsa-miR-93-5p
- hsa-miR-519d-3p
- hsa-miR-615-3p
- hsa-miR-378a-3p
- hsa-miR-181b-5p
- hsa-miR-17-5p
- hsa-miR-19a-3p
- hsa-miR-124-3p
- hsa-miR-2861
- hsa-miR-663a
- hsa-miR-106a-5p
- hsa-miR-20a-5p
- hsa-miR-20b-5p
- hsa-miR-519a-3p
- hsa-miR-3659
- hsa-let-7b-5p
- hsa-miR-452-5p
- hsa-miR-132-3p
- hsa-miR-34a-3p
- hsa-miR-199a-3p
- hsa-miR-106b-5p
- hsa-miR-9-5p
- hsa-miR-378c
- hsa-miR-212-3p

microRNA set: endomembrane system organization
